Organism: Homo sapiens
Source: miEAA, miRWalk Diseases mature

microRNAs (1):
- hsa-miR-96-5p

microRNA set: Hearing Loss
